H4C8 (Homo sapiens): relations recorded in curated interaction databases (part 1 of 3)

H4C8 interacts with AAAS (BioGRID) [PMID 30804502]; AAR2 (BioGRID) [PMID 28515276]; AATF (BioGRID) [PMID 30804502, 31363146]; ABCC1 (BioGRID) [PMID 30804502]; ABCF2 (BioGRID) [PMID 30804502]; ABRAXAS1 (BioGRID) [PMID 30804502]; ACACB (IntAct/BioGRID) [PMID 28514442]; ACD (BioGRID) [PMID 30804502]; ACE (IntAct) [PMID 24502978]; ACE2 (BioGRID) [PMID 36057605]; ACIN1 (BioGRID) [PMID 30804502]; ACOT7 (IntAct) [PMID 24502978]; ACSBG1 (IntAct) [PMID 24502978]; ACSL3 (BioGRID) [PMID 30804502]; ACTA1 (BioGRID) [PMID 30804502]; ACTB (BioGRID) [PMID 30804502]; ACTG1 (BioGRID) [PMID 23160995, 30804502]; ACTL6A (BioGRID) [PMID 30804502]; ACTL8 (BioGRID) [PMID 30804502]; ACTN2 (IntAct/BioGRID) [PMID 25910212]; ACTR5 (IntAct/BioGRID) [PMID 27248496, 29643506, 30804502]; ACTR6 (BioGRID) [PMID 30804502]; ACTR8 (BioGRID) [PMID 27248496, 30804502]; ADAR (BioGRID) [PMID 30804502]; ADIPOQ (BIND) [PMID 15688037].
H4C8 interacts with ADNP (BioGRID) [PMID 30804502]; AFG1L (BIND) [PMID 15688035]; AFG2A (BioGRID) [PMID 30804502]; AFG2B (BioGRID) [PMID 30804502]; AFG3L2 (BioGRID) [PMID 30804502]; AGPAT2 (BioGRID) [PMID 30804502]; AGR2 (BioGRID) [PMID 30575818]; AHCTF1 (BioGRID) [PMID 30804502]; AHCYL1 (BioGRID) [PMID 35831314]; AHDC1 (BioGRID) [PMID 30804502]; AHNAK (BioGRID) [PMID 27248496, 30804502]; AHSA1 (IntAct) [PMID 24502978]; AIMP1 (BioGRID) [PMID 27248496]; AIMP2 (BioGRID) [PMID 30804502]; AKAP12 (BIND) [PMID 15688035]; AKAP8 (BioGRID) [PMID 30804502]; AKTIP (BioGRID) [PMID 27512140]; ALDH8A1 (BIND) [PMID 15688035]; ALYREF (BioGRID) [PMID 30804502]; ANAPC1 (BioGRID) [PMID 27248496, 30804502]; ANAPC10 (BioGRID) [PMID 30804502]; ANAPC15 (BioGRID) [PMID 30804502]; ANAPC16 (BioGRID) [PMID 30804502]; ANAPC2 (BioGRID) [PMID 30804502]; ANAPC5 (BioGRID) [PMID 30804502].
H4C8 interacts with ANAPC7 (BioGRID) [PMID 27248496, 30804502]; ANKRD11 (BioGRID) [PMID 30804502]; ANLN (BioGRID) [PMID 31586073]; ANP32A (BioGRID) [PMID 11163245, 15136563]; ANP32B (BioGRID) [PMID 18039846]; ANP32E (IntAct/BioGRID) [PMID 24463511, 27248496]; ANXA2 (BioGRID) [PMID 30804502]; AP2A1 (BioGRID) [PMID 30804502]; AP3B1 (BioGRID) [PMID 27248496]; APOBEC3C (BioGRID) [PMID 27248496]; APP (BioGRID) [PMID 21832049]; APTX (BioGRID) [PMID 30804502]; AR (BioGRID) [PMID 32814769]; ARAF (BioGRID) [PMID 29777862]; ARFIP1 (BioGRID) [PMID 22863883]; ARGLU1 (BioGRID) [PMID 30804502]; ARHGAP11A (BioGRID) [PMID 30804502]; ARHGAP24 (BioGRID) [PMID 36168627]; ARID1A (BioGRID) [PMID 27248496, 30804502]; ARID2 (BioGRID) [PMID 27248496]; ARID4A (BioGRID) [PMID 22247551, 30804502]; ARID4B (BioGRID) [PMID 30804502]; ARID5B (BioGRID) [PMID 30804502]; ARIH2 (BioGRID) [PMID 31253590]; ARL2 (BioGRID) [PMID 35844135].
H4C8 interacts with ARL6IP4 (BioGRID) [PMID 30804502]; ARL6IP6 (BioGRID) [PMID 30804502]; ARMC12 (BioGRID) [PMID 30026490]; ARNT (BioGRID) [PMID 30804502]; ARPC4 (BIND) [PMID 15688037]; ARRB1 (IntAct/BioGRID) [PMID 17620599]; ASB16 (BioGRID) [PMID 24337577]; ASB9 (BioGRID) [PMID 24337577]; ASF1A (BIND/IntAct/DIP/BioGRID) [PMID 15664198, 19862764, 20393127, 21724829, 22407294, 23075851 and 8 more]; ASF1B (IntAct/DIP/BioGRID) [PMID 20953179, 23075851, 24981860, 26167883, 28514442, 33961781 and 1 more]; ASH2L (BioGRID) [PMID 27248496, 30804502]; ASPH (BioGRID) [PMID 30804502]; ASXL1 (BioGRID) [PMID 36180891]; ASXL2 (BioGRID) [PMID 11742995, 17925393, 23431171, 26625199, 30804502, 36180891]; ASXL3 (BioGRID) [PMID 36180891]; ATAD2 (IntAct/BioGRID) [PMID 20855524, 24502978]; ATAD3A (BioGRID) [PMID 30804502]; ATAD5 (BioGRID) [PMID 27248496, 30804502]; ATF1 (BioGRID) [PMID 25192599, 30804502]; ATF2 (BioGRID) [PMID 30804502]; ATF3 (BioGRID) [PMID 30804502]; ATF7 (BioGRID) [PMID 30804502]; ATG5 (BioGRID) [PMID 33024031]; ATOH1 (IntAct) [PMID 25490446]; ATP1A1 (BioGRID) [PMID 27248496].
H4C8 interacts with ATP1A2 (IntAct/BioGRID) [PMID 28514442]; ATP1A4 (IntAct/BioGRID) [PMID 28514442]; ATP2A1 (IntAct/BioGRID) [PMID 28514442]; ATP2A2 (BioGRID) [PMID 30804502]; ATP5F1A (BioGRID) [PMID 30804502]; ATP5F1B (BioGRID) [PMID 30804502]; ATP5F1C (BioGRID) [PMID 30804502]; ATP5F1D (BioGRID) [PMID 30804502]; ATP5PD (BioGRID) [PMID 30804502]; ATP5PF (BioGRID) [PMID 30804502]; ATP5PO (BIND/BioGRID) [PMID 15345777, 30804502]; ATR (BioGRID) [PMID 30804502]; ATRX (IntAct/BioGRID) [PMID 23329831, 28514442, 30804502, 33961781]; ATXN7L2 (BioGRID) [PMID 30804502]; ATXN7L3 (BioGRID) [PMID 30804502]; AUP1 (BioGRID) [PMID 30804502]; AURKA (BioGRID) [PMID 30804502]; AURKB (BioGRID) [PMID 31586073]; BABAM1 (BioGRID) [PMID 30804502]; BABAM2 (BioGRID) [PMID 30804502]; BACH1 (BioGRID) [PMID 30804502]; BAG1 (BioGRID) [PMID 34428256]; BAG2 (BioGRID) [PMID 30804502]; BAGE3 (BIND) [PMID 15345777]; BANF1 (BioGRID) [PMID 30804502].
H4C8 interacts with BANP (BioGRID) [PMID 30804502]; BAP1 (BioGRID) [PMID 30804502, 35446349]; BARD1 (BioGRID) [PMID 30804502]; BASP1 (BioGRID) [PMID 27248496]; BAZ1A (BioGRID) [PMID 25533843, 27248496, 30804502]; BAZ1B (BioGRID) [PMID 30804502]; BAZ2A (BioGRID) [PMID 16085498, 30804502]; BAZ2B (BioGRID) [PMID 30804502]; BBX (BioGRID) [PMID 30804502]; BCAS2 (BioGRID) [PMID 30804502]; BCLAF1 (BioGRID) [PMID 30804502]; BCOR (BioGRID) [PMID 30804502]; BCORL1 (BioGRID) [PMID 30804502]; BEND3 (BioGRID) [PMID 30804502]; BHLHE40 (BioGRID) [PMID 30804502]; BIRC3 (BioGRID) [PMID 30948266]; BLM (BioGRID) [PMID 30804502]; BMAL1 (BioGRID) [PMID 30804502]; BMI1 (IntAct/BioGRID) [PMID 20601937, 24457600]; BPTF (IntAct/BioGRID) [PMID 21596426, 30804502]; BRCA1 (IntAct/BioGRID) [PMID 16628214, 30804502]; BRCC3 (BioGRID) [PMID 30804502]; BRD2 (BIND/IntAct/BioGRID) [PMID 14731392, 15688035, 17148447, 19766566, 20709061, 27248496 and 2 more]; BRD3 (BioGRID) [PMID 27248496, 30554943, 30804502]; BRD4 (IntAct/DIP/BioGRID) [PMID 12840145, 18500820, 19766566, 24361270, 24525235, 27248496 and 4 more].
H4C8 interacts with BRD7 (IntAct/BioGRID) [PMID 12489984, 27248496]; BRD8 (IntAct/BioGRID) [PMID 24463511, 30804502]; BRIX1 (BioGRID) [PMID 30804502]; BRMS1 (BioGRID) [PMID 30804502]; BRMS1L (BioGRID) [PMID 27248496, 30804502]; BRPF1 (IntAct) [PMID 25281266]; BRWD1 (BIND) [PMID 15345777]; BRWD3 (BioGRID) [PMID 31753913]; BTF3 (BioGRID) [PMID 33644029]; BTRC (BioGRID) [PMID 36199071]; BUB3 (BioGRID) [PMID 30804502]; BUD31 (BioGRID) [PMID 30804502]; C12orf43 (BioGRID) [PMID 30804502]; C14orf93 (BioGRID) [PMID 30804502]; C16orf87 (BioGRID) [PMID 30804502]; C17orf49 (BioGRID) [PMID 30804502]; C19orf53 (BioGRID) [PMID 30804502]; C1orf174 (BioGRID) [PMID 30804502]; C7orf50 (BioGRID) [PMID 30804502]; CABIN1 (BioGRID) [PMID 30804502]; CACNB3 (BIND) [PMID 15616580]; CACTIN (BioGRID) [PMID 30804502]; CAGE1 (BIND) [PMID 15688035]; CALM1 (BioGRID) [PMID 27248496, 30804502]; CALM2 (BioGRID) [PMID 27248496, 30804502].
H4C8 interacts with CALM3 (BioGRID) [PMID 27248496, 30804502]; CALR (BioGRID) [PMID 35831314]; CAMK2A (IntAct/BioGRID) [PMID 31980649]; CAMK2D (BioGRID) [PMID 27248496]; CAND1 (BioGRID) [PMID 21145461]; CARS1 (BioGRID) [PMID 22863883]; CASP8AP2 (BioGRID) [PMID 30804502]; CASZ1 (BioGRID) [PMID 30804502]; CBL (BioGRID) [PMID 36470425]; CBLL1 (BioGRID) [PMID 30804502]; CBX1 (IntAct/BioGRID) [PMID 21888893, 24981860, 27248496]; CBX2 (IntAct/BioGRID) [PMID 21282530]; CBX3 (IntAct/DIP/BioGRID) [PMID 14578449, 21531907, 21888893, 24981860, 27248496, 30804502]; CBX4 (BioGRID) [PMID 21282530, 30804502]; CBX5 (IntAct/DIP/BioGRID) [PMID 11336697, 15306854, 18404153, 21531907, 21888893, 24981860 and 3 more]; CBX6 (IntAct) [PMID 21282530]; CBX7 (BioGRID) [PMID 16537902]; CBX8 (IntAct/DIP/BioGRID) [PMID 21282530, 21531907, 30804502]; CCAR1 (BioGRID) [PMID 30804502]; CCAT1 (BioGRID) [PMID 34431227]; CCDC12 (BioGRID) [PMID 30804502]; CCDC14 (BIND) [PMID 15688037]; CCDC8 (BioGRID) [PMID 24711643]; CCDC86 (BioGRID) [PMID 27248496, 30804502]; CCN2 (BIND) [PMID 15688035].
H4C8 interacts with CCNA2 (BIND) [PMID 15616580]; CCNB2 (BioGRID) [PMID 30804502]; CCND2 (BIND) [PMID 15616580]; CCNF (BioGRID) [PMID 33729478, 36114006]; CCT2 (BioGRID) [PMID 27248496]; CD247 (IntAct) [PMID 24502978]; CD2BP2 (BioGRID) [PMID 30804502]; CDAN1 (BioGRID) [PMID 24981860]; CDC16 (BioGRID) [PMID 27248496, 30804502]; CDC23 (BioGRID) [PMID 27248496, 30804502]; CDC26 (BioGRID) [PMID 30804502]; CDC27 (BioGRID) [PMID 30804502]; CDC40 (BioGRID) [PMID 30804502]; CDC5L (BioGRID) [PMID 30804502]; CDC6 (BioGRID) [PMID 30804502]; CDC73 (BioGRID) [PMID 30804502]; CDCA2 (BioGRID) [PMID 30804502]; CDCA3 (BIND) [PMID 15616580]; CDCA5 (BioGRID) [PMID 30804502]; CDCA7L (BioGRID) [PMID 30804502]; CDK1 (BioGRID) [PMID 21840486]; CDK13 (BioGRID) [PMID 30804502]; CDK2 (BioGRID) [PMID 21840486]; CDK2AP1 (BioGRID) [PMID 30804502]; CDK4 (BIND) [PMID 15616580].
H4C8 interacts with CDK5RAP2 (BioGRID) [PMID 29162697]; CDK7 (BioGRID) [PMID 36042349]; CDK9 (BioGRID) [PMID 26209609]; CDKAL1 (BioGRID) [PMID 30804502]; CDKN1A (BIND) [PMID 15688035, 15710329, 15765097]; CDKN1B (BIND) [PMID 15616580]; CDY2A (IntAct/BioGRID) [PMID 24981860]; CDY2B (IntAct/BioGRID) [PMID 24981860]; CDYL (BioGRID) [PMID 30804502]; CEBPA (BioGRID) [PMID 30804502]; CEBPB (BioGRID) [PMID 30804502]; CEBPD (BioGRID) [PMID 30804502]; CEBPG (BioGRID) [PMID 30804502]; CEBPZ (BioGRID) [PMID 30804502]; CELF1 (BioGRID) [PMID 27248496, 30804502]; CENPA (IntAct/DIP/BioGRID) [PMID 15009096, 16622419, 19410544, 20080577, 20739937, 21478274 and 5 more]; CENPE (BIND) [PMID 15616580]; CENPF (BioGRID) [PMID 30804502]; CENPQ (IntAct/BioGRID) [PMID 26496610]; CENPS (BioGRID) [PMID 30804502]; CENPV (BioGRID) [PMID 30804502]; CENPX (BioGRID) [PMID 30804502]; CEP250 (BioGRID) [PMID 23443559]; CEP290 (BioGRID) [PMID 30804502]; CEP57 (BioGRID) [PMID 23443559].
H4C8 interacts with CERS2 (BioGRID) [PMID 30804502]; CETN2 (BioGRID) [PMID 27248496, 30804502]; CFAP298 (BIND) [PMID 15345777]; CFAP300 (IntAct/BioGRID) [PMID 30021884]; CFLAR (IntAct) [PMID 24502978]; CFTR (IntAct) [PMID 29924966, 36012204]; CGAS (BIND) [PMID 15688035]; CHAF1A (IntAct/BioGRID) [PMID 21724829, 22228774, 24981860, 28514442, 30804502, 33961781 and 1 more]; CHAF1B (IntAct/BioGRID) [PMID 21724829, 24981860, 28514442, 30804502, 33961781, 35831314]; CHAMP1 (IntAct/BioGRID) [PMID 24981860, 27248496, 30804502]; CHCHD1 (BioGRID) [PMID 32877691]; CHD1L (BioGRID) [PMID 30804502]; CHD2 (BioGRID) [PMID 30804502]; CHD3 (BioGRID) [PMID 27248496, 28977666, 30804502]; CHD4 (BioGRID) [PMID 28977666, 30804502, 32251276, 32744500]; CHD6 (BioGRID) [PMID 30804502]; CHD7 (BioGRID) [PMID 27248496, 30804502]; CHD8 (BioGRID) [PMID 27248496]; CHD9 (BioGRID) [PMID 27248496]; CHERP (BioGRID) [PMID 30804502]; CHMP4B (BioGRID) [PMID 31586073]; CHRAC1 (BioGRID) [PMID 30804502]; CHTOP (BioGRID) [PMID 30804502]; CIC (BioGRID) [PMID 29844126, 30804502]; CIITA (BIND) [PMID 15502823].
H4C8 interacts with CIT (BioGRID) [PMID 31586073]; CITED2 (BIND) [PMID 15688035]; CIZ1 (BioGRID) [PMID 30804502]; CKAP2 (BioGRID) [PMID 30804502]; CKAP4 (BioGRID) [PMID 30804502, 34079125]; CKAP5 (BioGRID) [PMID 30804502]; CLASP2 (BIND) [PMID 15688037]; CLASRP (BioGRID) [PMID 30804502]; CLN6 (BioGRID) [PMID 30804502]; CLOCK (BioGRID) [PMID 30804502]; CLU (BIND) [PMID 15765097]; CMAS (BioGRID) [PMID 30804502]; CMTR1 (BioGRID) [PMID 30320910]; CNGB3 (BIND) [PMID 15765097]; CNOT1 (BioGRID) [PMID 27248496]; CNR1 (BIND) [PMID 15688035]; COIL (BioGRID) [PMID 30804502]; COL23A1 (IntAct/BioGRID) [PMID 30021884]; COPA (BioGRID) [PMID 30804502]; COPB1 (BioGRID) [PMID 27248496]; COPE (BioGRID) [PMID 27248496]; COPRS (IntAct/BioGRID) [PMID 18404153]; COPS2 (BioGRID) [PMID 17339334]; COPS5 (BioGRID) [PMID 21145461]; COX5A (BioGRID) [PMID 30804502].
H4C8 interacts with CPSF1 (BioGRID) [PMID 30804502]; CPSF2 (BioGRID) [PMID 27248496, 30804502]; CPSF3 (BioGRID) [PMID 30804502]; CPSF4 (BioGRID) [PMID 30804502]; CPSF7 (BioGRID) [PMID 30804502]; CPT1A (BioGRID) [PMID 30804502]; CRB2 (BioGRID) [PMID 17190600]; CREB1 (BioGRID) [PMID 30804502]; CREB3L2 (BioGRID) [PMID 30804502]; CREBBP (IntAct/DIP/BioGRID) [PMID 10097092, 11163245, 12566391, 12665567, 14720327, 15005629 and 4 more]; CREM (BioGRID) [PMID 30804502]; CRY1 (IntAct) [PMID 23133559]; CRYZL1 (BIND) [PMID 15345777]; CSE1L (BioGRID) [PMID 27248496]; CSTF2 (BioGRID) [PMID 30804502]; CTAG2 (BIND) [PMID 15765097]; CTBP1 (IntAct) [PMID 31041561]; CTCF (BioGRID) [PMID 30804502]; CTDP1 (BioGRID) [PMID 35831314]; CTDSPL (BIND) [PMID 15688037]; CTDSPL2 (BioGRID) [PMID 30804502]; CTNNB1 (BioGRID) [PMID 27684187]; CTNNBL1 (BioGRID) [PMID 21385873]; CTR9 (BioGRID) [PMID 30804502]; CUL1 (BioGRID) [PMID 22863883, 30804502].
H4C8 interacts with CUL2 (BioGRID) [PMID 21145461]; CUL3 (BioGRID) [PMID 21145461, 35563538]; CUL4A (BioGRID) [PMID 30804502]; CUL4B (BioGRID) [PMID 28225217]; CUL5 (BioGRID) [PMID 21145461]; CUL7 (BioGRID) [PMID 24711643]; CUL9 (BioGRID) [PMID 33705438]; CUX1 (BioGRID) [PMID 27248496, 30804502]; CWC15 (BioGRID) [PMID 30804502]; CXCL10 (BIND) [PMID 15616580]; CXCL8 (BIND) [PMID 15616580]; CXXC1 (BioGRID) [PMID 18082152, 30804502]; CXXC5 (BioGRID) [PMID 30804502]; CYLD (BioGRID) [PMID 27591049]; CYP17A1 (IntAct) [PMID 22927646]; DAG1 (IntAct) [PMID 30914516]; DAXX (IntAct/DIP/BioGRID) [PMID 12140263, 19862764, 21724829, 23075851, 23142979, 24981860 and 6 more]; DBN1 (BioGRID) [PMID 27248496]; DCLRE1A (BioGRID) [PMID 30804502]; DCLRE1B (BioGRID) [PMID 30804502]; DCN (BIND) [PMID 15616580]; DCTN1 (BioGRID) [PMID 27248496]; DDA1 (BioGRID) [PMID 37689310]; DDB1 (IntAct/BioGRID) [PMID 27248496, 30804502, 31142837]; DDB2 (IntAct/BioGRID) [PMID 27248496, 30804502, 31142837].
H4C8 interacts with DDOST (BioGRID) [PMID 30804502]; DDRGK1 (BioGRID) [PMID 32807901]; DDX1 (BioGRID) [PMID 27248496]; DDX11 (BIND) [PMID 15616580]; DDX17 (BioGRID) [PMID 30804502]; DDX18 (BioGRID) [PMID 30804502]; DDX21 (BioGRID) [PMID 30804502]; DDX23 (BioGRID) [PMID 30804502]; DDX24 (BioGRID) [PMID 27248496, 30804502, 35864588]; DDX39B (BioGRID) [PMID 30804502]; DDX3X (IntAct/BioGRID) [PMID 22810585, 30804502]; DDX41 (BioGRID) [PMID 30804502]; DDX42 (BioGRID) [PMID 30804502]; DDX46 (BioGRID) [PMID 30804502]; DDX47 (BioGRID) [PMID 30804502]; DDX5 (BioGRID) [PMID 30804502]; DDX50 (BioGRID) [PMID 30804502]; DDX51 (BioGRID) [PMID 30804502]; DDX52 (BioGRID) [PMID 27248496, 30804502]; DDX54 (BioGRID) [PMID 30804502]; DDX56 (BioGRID) [PMID 30804502]; DEAF1 (BioGRID) [PMID 30804502]; DEK (IntAct/BioGRID) [PMID 12140263, 16696975, 30804502]; DENND3 (IntAct/BioGRID) [PMID 30021884]; DENND6A (BioGRID) [PMID 34079125].
H4C8 interacts with DENR (BioGRID) [PMID 27248496]; DERL1 (BioGRID) [PMID 28137758, 30804502]; DHCR24 (BioGRID) [PMID 30804502]; DHFR2 (BioGRID) [PMID 34079125]; DHX15 (BioGRID) [PMID 30804502]; DHX33 (BioGRID) [PMID 30804502]; DHX38 (BioGRID) [PMID 30804502]; DHX8 (BioGRID) [PMID 30804502]; DHX9 (IntAct/BioGRID) [PMID 24502978, 27248496, 30804502]; DIDO1 (BioGRID) [PMID 30804502]; DKC1 (BioGRID) [PMID 27248496, 30804502]; DLGAP5 (BioGRID) [PMID 30804502]; DMAP1 (IntAct/BioGRID) [PMID 24463511, 30804502]; DNAJA1 (BioGRID) [PMID 27248496, 30804502]; DNAJA2 (IntAct/BioGRID) [PMID 19862764, 27248496, 30804502]; DNAJA3 (BioGRID) [PMID 30804502]; DNAJC1 (BioGRID) [PMID 30804502]; DNAJC19 (BioGRID) [PMID 30804502]; DNAJC28 (BIND) [PMID 15345777]; DNAJC9 (BioGRID) [PMID 19862764, 27248496, 30804502, 33957083, 35271311]; DNASE1L3 (IntAct) [PMID 24502978]; DNHD1 (IntAct) [PMID 24502978]; DNM2 (BioGRID) [PMID 27248496]; DNMT1 (IntAct/BioGRID) [PMID 30021884, 30804502]; DNMT3L (BioGRID) [PMID 17687327].
H4C8 interacts with DNTTIP1 (BioGRID) [PMID 30804502]; DNTTIP2 (BioGRID) [PMID 12786946, 30804502]; DOCK5 (BioGRID) [PMID 30804502]; DPF2 (BioGRID) [PMID 28533407, 29429572]; DPF3 (IntAct) [PMID 18765789]; DPM1 (BioGRID) [PMID 30804502]; DPY30 (BioGRID) [PMID 27248496, 30804502]; DR1 (BioGRID) [PMID 30804502]; DSCAM (BIND) [PMID 15345777]; DSP (BioGRID) [PMID 30804502]; DST (BioGRID) [PMID 30804502]; DTX2 (IntAct/BioGRID) [PMID 30021884]; DTX3L (BioGRID) [PMID 19818714]; DYNC1I2 (BioGRID) [PMID 27248496]; DYNLL1 (BioGRID) [PMID 30804502]; DYRK1A (BioGRID) [PMID 10644696]; E2F6 (BioGRID) [PMID 30804502]; E4F1 (BioGRID) [PMID 30804502]; EBAG9 (BIND) [PMID 15765097]; EBNA1BP2 (BioGRID) [PMID 30804502]; ECT2 (BioGRID) [PMID 31586073]; EDC4 (BioGRID) [PMID 27248496]; EEA1 (BioGRID) [PMID 27248496]; EED (BioGRID) [PMID 24457600, 30804502]; EEF1A1 (BIND) [PMID 15688035].
H4C8 interacts with EEF1E1 (BioGRID) [PMID 30804502]; EEF1G (IntAct) [PMID 24502978]; EFTUD2 (BioGRID) [PMID 28515276, 30804502]; EGFR (IntAct) [PMID 24189400]; EHMT1 (BioGRID) [PMID 30804502, 33961781]; EHMT2 (BioGRID) [PMID 30804502, 33961781]; EI24 (BioGRID) [PMID 30804502]; EID1 (BioGRID) [PMID 11964378]; EIF3E (BioGRID) [PMID 27248496]; EIF3L (BioGRID) [PMID 35831314]; EIF4A3 (IntAct/BioGRID) [PMID 23084401, 27248496, 30804502]; EIF4B (BioGRID) [PMID 29228324]; EIF4G2 (BioGRID) [PMID 30804502]; EIF5A (IntAct) [PMID 24502978]; EIF6 (BioGRID) [PMID 30804502]; ELAVL1 (BioGRID) [PMID 30804502]; ELF2 (BioGRID) [PMID 30804502]; ELF4 (BioGRID) [PMID 30804502]; ELK4 (IntAct/BioGRID) [PMID 31980649]; ELOB (BioGRID) [PMID 30804502]; ELOC (BioGRID) [PMID 30804502]; ELOVL1 (BioGRID) [PMID 30804502]; ELP3 (BioGRID) [PMID 11818576]; EMD (BioGRID) [PMID 30804502]; EME1 (BioGRID) [PMID 30804502].
H4C8 interacts with EMSY (BioGRID) [PMID 30804502]; EMX2 (IntAct/BioGRID) [PMID 30021884]; ENO2 (BIND) [PMID 15616580]; ENPP2 (BIND) [PMID 15765097]; ENY2 (BioGRID) [PMID 30804502]; EP300 (BIND/BioGRID) [PMID 8945521, 10607594, 11163245, 11689053, 11689448, 11691934 and 33 more]; EP400 (IntAct/BioGRID) [PMID 24463511, 27248496, 30804502]; EPB41L2 (BioGRID) [PMID 27248496]; EPC1 (IntAct/BioGRID) [PMID 24463511, 30804502]; EPC2 (IntAct/BioGRID) [PMID 24463511, 30804502]; EPHA3 (BIND) [PMID 15688037]; EPN1 (BioGRID) [PMID 35271311]; EPOP (BioGRID) [PMID 30804502]; EPPK1 (BioGRID) [PMID 27248496]; EPRS1 (BioGRID) [PMID 27248496, 30804502]; EPS15 (BioGRID) [PMID 19380743]; ERC1 (BIND) [PMID 15616580]; ERCC6 (BioGRID) [PMID 11003660]; ERF (BioGRID) [PMID 30804502]; ERH (BioGRID) [PMID 27248496, 30804502]; ESCO1 (BioGRID) [PMID 30804502]; ESR2 (IntAct/BioGRID) [PMID 21182203, 21951318]; ESYT2 (BioGRID) [PMID 30804502]; ETAA1 (IntAct/BioGRID) [PMID 26496610]; EVA1C (BIND) [PMID 15345777].
H4C8 interacts with EWSR1 (IntAct/BioGRID) [PMID 24502978, 30804502]; EXO1 (BioGRID) [PMID 30804502, 32966758]; EXOC2 (BioGRID) [PMID 27248496]; EXOC3 (BioGRID) [PMID 27248496]; EXOC4 (BioGRID) [PMID 27248496]; EXOC7 (BioGRID) [PMID 27248496]; EXOSC1 (BioGRID) [PMID 30804502]; EXOSC10 (BioGRID) [PMID 30804502]; EXOSC2 (BioGRID) [PMID 30804502]; EXOSC3 (BioGRID) [PMID 30804502]; EXOSC4 (BioGRID) [PMID 30804502]; EXOSC6 (BioGRID) [PMID 30804502]; EXT1 (BIND) [PMID 15765097]; EYA4 (BioGRID) [PMID 30804502]; EZH2 (BioGRID) [PMID 24457600, 27248496, 30804502, 36517590]; EZR (BIND) [PMID 15688035]; FA2H (BioGRID) [PMID 30804502]; FAAP24 (BioGRID) [PMID 30804502]; FADS1 (BioGRID) [PMID 30804502]; FAF1 (BioGRID) [PMID 22863883]; FANCA (BioGRID) [PMID 30804502]; FANCD2 (BioGRID) [PMID 22828868, 31180492]; FANCM (BioGRID) [PMID 30804502]; FAU (BioGRID) [PMID 30804502]; FBL (BioGRID) [PMID 27248496, 30804502].
H4C8 interacts with FBP1 (BioGRID) [PMID 32041737]; FBXL6 (BioGRID) [PMID 30804502]; FBXO11 (BioGRID) [PMID 30804502]; FBXO28 (BioGRID) [PMID 30804502]; FBXO6 (BioGRID) [PMID 22268729]; FBXO8 (BIND) [PMID 15616580]; FBXW7 (BioGRID) [PMID 33658012]; FEN1 (DIP) [PMID 26751069]; FGF2 (BIND) [PMID 15616580]; FGFR1 (BIND) [PMID 15765097]; FH (IntAct/DIP/BioGRID) [PMID 26237645]; FHIT (BIND) [PMID 15688037]; FHL2 (BioGRID) [PMID 30804502]; FIP1L1 (BioGRID) [PMID 30804502]; FIZ1 (BioGRID) [PMID 30804502]; FKBP11 (BioGRID) [PMID 30804502]; FKBP14 (IntAct/BioGRID) [PMID 19862764]; FLYWCH1 (BioGRID) [PMID 30804502]; FMR1 (BioGRID) [PMID 30804502]; FN1 (BioGRID) [PMID 19738201]; FNBP4 (BioGRID) [PMID 30804502]; FNDC3A (BioGRID) [PMID 32963011]; FOLR1 (BioGRID) [PMID 34185411]; FOS (BioGRID) [PMID 30804502]; FOSL1 (BioGRID) [PMID 30804502].
H4C8 interacts with FOSL2 (BioGRID) [PMID 30804502]; FOXC1 (BioGRID) [PMID 30804502]; FOXK1 (BioGRID) [PMID 30804502]; FOXK2 (BioGRID) [PMID 30804502]; FOXL2 (BioGRID) [PMID 30804502]; FOXO1 (BioGRID) [PMID 36964488]; FOXO3 (BIND) [PMID 15688035]; FOXP4 (BIND) [PMID 15688035]; FRG1 (BioGRID) [PMID 30804502]; FTSJ3 (BioGRID) [PMID 30804502]; FUBP3 (BioGRID) [PMID 30804502]; FUS (IntAct/BioGRID) [PMID 25192599, 27460707, 30804502]; FYTTD1 (BioGRID) [PMID 30804502]; G2E3 (BioGRID) [PMID 30804502]; GABARAP (IntAct) [PMID 20562859]; GABARAPL1 (IntAct) [PMID 20562859]; GABARAPL2 (IntAct) [PMID 20562859]; GAP43 (BIND/BioGRID) [PMID 15688037, 33961781]; GAPDH (BIND/IntAct) [PMID 15616580, 25417112]; GAR1 (BioGRID) [PMID 30804502]; GARS1 (BioGRID) [PMID 22863883]; GART (BIND) [PMID 15345777]; GATA2 (BioGRID) [PMID 30804502]; GATA6 (BioGRID) [PMID 30804502]; GATAD1 (BioGRID) [PMID 30804502].
H4C8 interacts with GATAD2A (BioGRID) [PMID 16415179, 30804502]; GATAD2B (BioGRID) [PMID 16415179, 30804502]; GCG (BioGRID) [PMID 30713523]; GET1 (BIND) [PMID 15345777]; GFPT1 (BioGRID) [PMID 22863883]; GJA1 (BIND) [PMID 15688035]; GJB1 (BIND) [PMID 15616580]; GLDC (BioGRID) [PMID 34244482]; GLI1 (IntAct) [PMID 25490446]; GLYR1 (BioGRID) [PMID 30804502]; GNAS (BioGRID) [PMID 33961781]; GNB2 (BioGRID) [PMID 23326349]; GNL3 (BioGRID) [PMID 30804502]; GOSR1 (BioGRID) [PMID 30804502]; GPATCH1 (BioGRID) [PMID 30804502]; GPATCH4 (BioGRID) [PMID 30804502]; GPATCH8 (BioGRID) [PMID 30804502]; GPS2 (BioGRID) [PMID 30804502]; GRB2 (IntAct/BioGRID) [PMID 12577067, 19380743, 31980649]; GRWD1 (BioGRID) [PMID 30804502]; GSG1 (BIND) [PMID 15616580]; GSK3A (IntAct/BioGRID) [PMID 30824926]; GSK3B (IntAct/BioGRID) [PMID 30824926]; GSTP1 (BIND) [PMID 15765097]; GTF2E2 (BIND) [PMID 15765097].
H4C8 interacts with GTF2I (BioGRID) [PMID 27248496, 30804502]; GTF2IRD1 (BioGRID) [PMID 30804502]; GTF3C1 (BioGRID) [PMID 27248496, 30804502]; GTF3C2 (BioGRID) [PMID 30804502]; GTF3C3 (BioGRID) [PMID 27248496]; GTF3C4 (BioGRID) [PMID 27248496, 30804502]; GTF3C5 (BioGRID) [PMID 30804502]; GTPBP4 (BioGRID) [PMID 30804502]; H1-0 (BioGRID) [PMID 30804502, 35271311]; H1-1 (IntAct/BioGRID) [PMID 30021884]; H1-10 (BioGRID) [PMID 30804502]; H1-2 (IntAct/BioGRID) [PMID 27248496, 30021884, 30804502]; H1-4 (IntAct/BioGRID) [PMID 17540172, 30804502]; H1-5 (IntAct/BioGRID) [PMID 30021884, 30804502]; H1-6 (BioGRID) [PMID 30804502]; H2AC1 (IntAct) [PMID 27992841]; H2AC11 (IntAct/BioGRID) [PMID 24463511, 33961781]; H2AC12 (IntAct/DIP) [PMID 26237645, 30021884]; H2AC13 (IntAct/BioGRID) [PMID 24463511, 33961781]; H2AC14 (IntAct/BioGRID) [PMID 30021884]; H2AC15 (IntAct/BioGRID) [PMID 24463511, 33961781]; H2AC16 (IntAct/BioGRID) [PMID 24463511, 33961781]; H2AC17 (IntAct/BioGRID) [PMID 24463511, 33961781]; H2AC18 (BioGRID) [PMID 27248496]; H2AC19 (BioGRID) [PMID 27248496].
H4C8 interacts with H2AC20 (BioGRID) [PMID 8598932, 14578449, 22467210, 33961781]; H2AC21 (IntAct/BioGRID) [PMID 27248496, 30021884, 33961781]; H2AC25 (BioGRID) [PMID 30804502]; H2AC4 (IntAct/DIP/BioGRID) [PMID 20498094, 21743476, 27248496, 29643506, 30021884, 30287617 and 3 more]; H2AC6 (BIND) [PMID 15688035]; H2AC7 (IntAct/BioGRID) [PMID 27992841, 30804502]; H2AC8 (IntAct/DIP/BioGRID) [PMID 20498094, 21743476, 27248496, 29643506, 30021884, 30287617 and 3 more]; H2AX (IntAct/BioGRID) [PMID 16522924, 18285460, 20000738, 20224553, 24981860, 26095369 and 5 more]; H2AZ1 (BIND/IntAct/DIP/BioGRID) [PMID 11101893, 22493515, 24463511, 26237645, 27248496, 35271311]; H2AZ2 (IntAct/BioGRID) [PMID 24502978, 30804502]; H2BC1 (IntAct) [PMID 27992841]; H2BC10 (IntAct/DIP/BioGRID) [PMID 24463511, 26237645, 27992841, 34079125]; H2BC11 (BIND/IntAct/DIP/BioGRID) [PMID 15688035, 20498094, 21743476, 24981860, 27248496, 29643506 and 3 more]; H2BC12 (BioGRID) [PMID 27248496, 30804502]; H2BC12L (IntAct/BioGRID) [PMID 30021884]; H2BC13 (BIND/IntAct/BioGRID) [PMID 15688035, 30021884]; H2BC14 (IntAct/BioGRID) [PMID 30021884, 30804502, 35831314]; H2BC15 (BioGRID) [PMID 30804502]; H2BC17 (BioGRID) [PMID 27248496, 33961781]; H2BC18 (IntAct/BioGRID) [PMID 30021884]; H2BC20P (IntAct/BioGRID) [PMID 30021884]; H2BC21 (IntAct/BioGRID) [PMID 14578449, 30021884, 35271311]; H2BC3 (DIP/BioGRID) [PMID 25533843, 26237645, 27248496, 35938192]; H2BC4 (IntAct/DIP/BioGRID) [PMID 24463511, 26237645, 27992841, 34079125]; H2BC5 (IntAct/BioGRID) [PMID 27248496, 30021884, 30804502, 33961781].
H4C8 interacts with H2BC6 (IntAct/DIP/BioGRID) [PMID 24463511, 26237645, 27992841, 34079125]; H2BC7 (IntAct/DIP/BioGRID) [PMID 24463511, 26237645, 27992841, 34079125]; H2BC8 (IntAct/DIP/BioGRID) [PMID 24463511, 26237645, 27992841, 34079125]; H2BC9 (IntAct/BioGRID) [PMID 30021884, 30804502]; H3-3A (IntAct/DIP/BioGRID) [PMID 14718166, 21596426, 21724829, 23075851, 23142979, 24183680 and 8 more]; H3-3B (IntAct/DIP/BioGRID) [PMID 14718166, 21596426, 21724829, 23075851, 23142979, 24183680 and 8 more]; H3-4 (IntAct/DIP/BioGRID) [PMID 20498094, 20953179, 30021884]; H3-7 (BioGRID) [PMID 30021884, 33961781]; H3C1 (IntAct/DIP/BioGRID) [PMID 8598932, 12079350, 14578449, 14718166, 16622419, 18571423 and 25 more]; H3C10 (IntAct/DIP/BioGRID) [PMID 8598932, 12079350, 14578449, 14718166, 16622419, 18571423 and 25 more]; H3C11 (IntAct/DIP/BioGRID) [PMID 8598932, 12079350, 14578449, 14718166, 16622419, 18571423 and 25 more]; H3C12 (IntAct/DIP/BioGRID) [PMID 8598932, 12079350, 14578449, 14718166, 16622419, 18571423 and 25 more]; H3C13 (IntAct/DIP/BioGRID) [PMID 21596426, 23075851, 26167883, 27248496, 29104064, 30021884 and 1 more]; H3C14 (IntAct/DIP/BioGRID) [PMID 21596426, 23075851, 26167883, 27248496, 29104064, 30021884 and 1 more]; H3C15 (IntAct/DIP/BioGRID) [PMID 21596426, 23075851, 26167883, 27248496, 29104064, 30021884 and 1 more]; H3C2 (IntAct/DIP/BioGRID) [PMID 8598932, 12079350, 14578449, 14718166, 16622419, 18571423 and 25 more]; H3C3 (IntAct/DIP/BioGRID) [PMID 8598932, 12079350, 14578449, 14718166, 16622419, 18571423 and 25 more]; H3C4 (IntAct/DIP/BioGRID) [PMID 8598932, 12079350, 14578449, 14718166, 16622419, 18571423 and 25 more]; H3C6 (IntAct/DIP/BioGRID) [PMID 8598932, 12079350, 14578449, 14718166, 16622419, 18571423 and 25 more]; H3C7 (IntAct/DIP/BioGRID) [PMID 8598932, 12079350, 14578449, 14718166, 16622419, 18571423 and 25 more]; H3C8 (IntAct/DIP/BioGRID) [PMID 8598932, 12079350, 14578449, 14718166, 16622419, 18571423 and 25 more]; HADHA (BioGRID) [PMID 27248496, 30804502]; HADHB (BioGRID) [PMID 30804502]; HAT1 (IntAct/DIP/BioGRID) [PMID 9427644, 19862764, 22228774, 22615379, 28514442, 29104064 and 2 more]; HCFC1 (BioGRID) [PMID 30804502].
H4C8 interacts with HCFC2 (BioGRID) [PMID 30804502]; HDAC1 (IntAct/DIP/BioGRID) [PMID 10220385, 14578449, 21531907, 21983900, 24722339, 26496610 and 2 more]; HDAC2 (IntAct/DIP/BioGRID) [PMID 12140263, 12626569, 21531907, 24722339, 30804502, 35271311]; HDAC3 (BioGRID) [PMID 15832170, 24722339, 30804502]; HDAC4 (IntAct) [PMID 10220385]; HDAC5 (IntAct/BioGRID) [PMID 10220385, 21081666]; HDAC6 (IntAct/BioGRID) [PMID 10220385, 21090589, 35676659]; HDAC7 (BIND) [PMID 15616580]; HDAC8 (BioGRID) [PMID 10926844, 21499270]; HDAC9 (BioGRID) [PMID 12590135]; HDGF (IntAct/BioGRID) [PMID 21907836]; HDGFL2 (BioGRID) [PMID 30804502]; HEATR1 (BioGRID) [PMID 30804502]; HELLS (BioGRID) [PMID 30804502]; HELQ (IntAct/BioGRID) [PMID 24981860]; HERPUD1 (BIND) [PMID 15765097]; HERPUD2 (BioGRID) [PMID 20943666]; HES5 (IntAct) [PMID 25490446]; HES7 (BioGRID) [PMID 30804502]; HESX1 (BIND) [PMID 15688037]; HEXIM1 (BioGRID) [PMID 29845934]; HEY1 (BIND) [PMID 15765097]; HIF1A (BioGRID) [PMID 27320910, 30804502]; HIGD1A (BioGRID) [PMID 30804502]; HIRA (BioGRID) [PMID 21724829, 30804502, 33961781].